Organism: Candida albicans SC5314
Source: Gene Ontology annotations
Aspect: biological process
Evidence codes: IBA biological aspect of ancestor

Genes annotated directly (3):
- CAALFM_C602230WA (putative GTPase): involved in, IBA
- CAALFM_CR07080WA (translation initiation factor 6): involved in, IBA
- GSP1 (Ran GTPase): involved in, IBA

Further genes annotated to more specific terms (8):
- ECM1 (Ecm1p)
- SDA1 (Sda1p)
- LTV1 (Ltv1p)
- CRM1 (exportin)
- CAALFM_C104040CA (RNA-binding RNA processing protein)
- NUP82 (linker nucleoporin)
- MTR2 (Mtr2p)
- NMD3 (ribosome-binding protein)

GO term: ribosomal subunit export from nucleus
The directed movement of a ribosomal subunit from the nucleus into the cytoplasm.
Identifier: GO:0000054
Synonyms: ribosomal subunit export from cell nucleus; ribosomal subunit export out of nucleus; ribosomal subunit transport from nucleus to cytoplasm; ribosomal subunit-nucleus export
Parent terms: is a ribosome localization; is a nuclear export; is a establishment of organelle localization; part of ribosome biogenesis
Child terms with annotated genes: ribosomal large subunit export from nucleus (6); ribosomal small subunit export from nucleus (4)
